UMC-11
Homo sapiens, Harmonizome dataset Klijn et al., Nat. Biotechnol., 2015 Cell Line Gene Expression Profiles

disease: carcinoid (Cell Line Ontology, CLO_0009483)

Set type: cell line
Association: gene-cell line associations by differential expression of gene across cell lines
Measurement: gene expression by RNA-seq

High expression (1330):
LOC100128130, RNASEL, LOC644794, AKR7L, ZNF680, TALDO1, ENO4, CRCP, ABCB6, PTPRN, CMAS, SOAT1, AEBP2, RIMKLA, TMEM14A, RPH3AL, ACTR6, SHTN1, MGST3, LRRC42, MTX2, MOB4, NSF, KIAA0232, CUL9,
CBR1, MGST1, ZNF92, PLEKHA5, DHX15, LOC100128288, TYW1, LOC100506314, OSGIN1, DPY19L1P1, LOC100133286, SMIM20, ATP6V1A, TAS2R20, HTATSF1P2, ZNF620, ETNK1, NRN1L, ITPR2, STRAP, KLHL42, TMC2, MRPS35, DERA, AFG2A,
SCN8A, SERPINI1, CAGE1, STK32C, SLC25A34, CISD1, PPP6R1, YIPF3, PPP2R5D, KLHDC3, SLC35B2, JAKMIP3, TAMALIN, HIP1R, SLC12A7, LOC493754, IFRD1, EPHX1, CPE, GPX2, DDC, GRIK1, AKR7A3, PYROXD1, GSR,
GSTA4, AMN1, NDUFB3, PANX2, ATG4D, PRH1, TDG, HTATIP2, COX17, KRAS, LOC732360, C2orf15, ARHGEF10L, LOC100129361, STXBP5L, BACE1-AS, RRP36, MAP1A, ATP8B5P, TBCC, NECAP1, LSMEM1, TMEM248, RNF157-AS1, TJAP1,
TPD52, TRIP13, VKORC1L1, NAXE, C2CD5, HHAT, PSMB6, NDUFAF5, LRRC27, CELF3, RAP1GAP2, CHRD, ICA1, CERK, SCRN3, PRH1-PRR4, MAP2K6, GLIPR1L1, RIT1, H19, LRP6, LDLRAD1, SHF, TTC39C, VWA5B2,
NPC1L1, DMAP1, HSPE1-MOB4, RAPGEF4, ETFRF1, UNC13B, USP37, HGD, LARGE2, NNAT, NNT, CDC5L, TAS2R68P, MICAL2, PSMD14, CABYR, TBR1, EFR3B, ZNF138, CHLSN, KCNH2, PFN2, CACNA1H, GCA, ZNF746,
MEA1, NNT-AS1, AGO1, MINDY3, COXFA4, FLJ38717, COA6, PGD, SRXN1, AKR1C3, AARS2, ERGIC2, FOXJ3, EPS8, PNPLA7, MEGF9, TAS2R14, IFT140, MLLT11, RAB3B, MAP2, TSHZ1, TPSG1, TMEM237, TRIM68,
VDAC3, BAZ2B, BACE1, FECH, TTC8, MPC1, HMGB3, CCDC17, PSMB2, ODAD3, PLEKHH3, MAFG, RNF157, LOC100289098, SFXN5, POLR2J4, ISCA1, DNAH14, NIF3L1, MARCHF6, TMCC3, GOLT1B, MED27, ABCC10, ATP6V0B,
DAGLA, MAPRE3, UBE2T, ZSCAN31, BTBD3, LOC100507002, FSCN2, NQO2, MRPL2, MRPL17, DRD4, DLL4, RECQL, AP2A2, DMPK, SRCIN1, LOC100507564, MSRB1, EAF1, IFT25, VCF1, DNM1, RNFT2, PELI2, HSP90AB3P,
BYSL, DRP2, RGS16, SESTD1, MIR4641, MIR573, LOC100506504, FAM171B, SLCO3A1, SCOC, FREY1, YWHAEP1, MANSC1, CMIP, RALGAPA2, SRP9, TMEM198, DCTN3, PICK1, MSL3B, SAFB2, NAP1L4, KRABD2, PHOSPHO2, PMF1-BGLAP,
NDUFB4, CD99L2, KLC4, APRG1, LDHB, ZDHHC11B, TMEM86B, SCNN1A, PMF1, GRIP2, SLC6A6, VIL1, PLD3, CCDC91, IGFBP2, MIR3653, AFAP1-AS1, SNORD125, PRKRA, LZTS3, ACAP3, MRPS18A, LINC01963, SYT2, NABP2,
LOC100129924, SLC22A1, UNKL, SLC68A1, TOMM6, ZNF107, SLC67A2, GDAP1, C11orf58, FHDC1, ARF5, HPD, RPL7L1, TMEM63B, MIAT, LOC145837, MED20, TAS2R19, CCT6A2P, RRM1, EXOC3, CHID1, DRC1, C2orf69, FGFR1OP2,
NARF-IT1, CABP7, B3GNT5, ARFIP2, MIR570HG, ASNSD1, ATP5MC3, CPLX1, ZNF710, DZIP3, PAM, NAA20, TXNRD1, ABCC2, PPP3CA, MASP2, ZMAT5, LINC00174, SCG2, SNAP47, CCT6A3P, TMED6, PLA2G12A, CREBL2, SLC29A4,
ZMIZ2, VWA5A, BCAN, PAIP1, LRRC73, PMS2P4, AACS, MAST2, CRIPAK, TMCC1, TPST1, CNKSR3, EIF1B, FOXP4, ASB8, GUCA1B, UEVLD, KLB, UBR3, STK35, NTHL1, TSPAN12, RAB11A, GCLC, WRNIP1,
MTMR7, UBE2D4, SDCBP2-AS1, TMEM80, MEAF6, CASZ1, SLC29A1, TENT4A, HINT2, ADAM1A, PALLD, FAM219A, ZWINT, C18orf32, KIF21A, FLJ22184, RFFL, PIGP, RAD51L3-RFFL, MRPL14, CSTF3, CNPY3, GNPAT, IMMP1L, PSMD13,
SLC25A27, STYK1, CCNJL, GSE1, TSG101, RAB18, ANAPC11, CSTF2T, UNC79, NEURL1, DHX36, GMDS, DLL3, STAG3L4, EEIG1, GNG4, TBC1D30, KIAA1143, EEF1E1, AKR1A1, RSAD1, SEC11C, XPO5, ABCA5, MIR4647,
CENPS-CORT, NUDT16L1, SLC22A23, SLC12A8, MCF2L, LOC100129781, SCG5, GUCY2C, ODAD4, ASRGL1, NXPE3, INPPL1, PDXDC1, MAD2L1BP, DNALI1, RABL3, LOC648987, LOC728613, OARD1, LRP8, MEGF11, RAB2A, MRPL42, ZNF622, MRFAP1,
DIS3L2, FBXW7, CYP2D7, REPIN1, GCSHP3, LMBRD2, GUSB, KCNH3, BTF3L4, SDHAP2, SBDS, GSTM3, SLC67A1-AS, SVBP, NT5DC3, DNAJC6, FARSB, SMAD5, GOLM1, GLTPD2, BPHL, ICA1L, KLHL27, C4orf33, RAP1GAP,
ZC3HAV1, SLC37A3, HSP90AB1, MORC2-AS1, LINC02210, ABHD2, SERGEF, PHF8, ZC2HC1C, FBF1, LFNG, ZNF273, SVIP, POMGNT2, NR4A2, LNPK, TMEM151B, TSSC4, DCDC2B, FAAP100, QRICH2, SYN1, HCN3, ROM1, DNAJC14,
DIPK1B, CACNB3, REC8, PSMA1, SLC36A4, GOLGA7, HSPE1, HYCC2, PMS1, TMEM59, KBTBD2, MPC2, TUBA4A, CDK5RAP1, STARD3NL, USP40, HAUS3, HNRNPA3, MSMP, B3GAT3, RPL13P5, ECSIT, STAB2, SAYSD1, SPATA17,
MED21, NRGN, NECAB3, HMGN2, NDUFS1, BORCS5, GOLGA2P5, GPR162, CMC1, NFYA, AIFM2, MIR937, GTF3C5, POLB, TTC39A, PLXNA2, ATP2A3, VPS37A, H2AZ2, SMDT1, AP4M1, MVB12B, LINC01000, PPIA, CACNB2,
GSK3B, LOC730101, TGFB3, PPP3CA-DT, RAB3IP, PLS1, AKR1B1, CILK1, FBXL15, PHOSPHO2-KLHL23, ABLIM2, CDKAL1, SF3B1, ARF2P, ATP5F1B, JPT1, IQCC, LOH12CR2, BICRAL, UQCC6, GBA2, BRICD5, NAA30, TRIM9, B4GALNT4,
LOC100134822, PRR15L, CBFA2T2, ORC1, DROSHA, CHD1L, NDUFB2-AS1, ATPSCKMT, TM7SF3, PRSS53, PDCD10, HILPDA, GUSBP15, IPO9, GPR179, IDH1, PEX39, KLHL31, LOC100128416, KLHL23, GNAO1, MED10, SETMAR, TFCP2L1, JPH3,
ORMDL1, CAMK1D, SPOCK2, LITATS1, LOC100506730, STK16, PDXDC2P, MRPL23, NCK2, UBE2O, TENT5A, AMACR, FHIP1B, CGNL1, PGGHG, GCLM, ALDH9A1, STAU2, CACNA1A, RARB, TRIM16L, CCDC40, TBC1D8, EGF, ARF3,
C1QTNF3-AMACR, TUBB2B, CALM3, RAD1, TMEM150C, MMP11, ATL1, MTMR9LP, HSP90AB2P, NKIRAS2, PRDX1, MTLN, DDX47, PROSER2-AS1, FANCF, DNAL1, NSUN2, VAMP2, MRPS10, ACE, MINK1, TRAF5, TESK1, DSP, CENPU,
SETD5, LRRC8B, NIPSNAP1, MGAT4A, SC5D, MCF2L2, NLN, EML5, PBK, CCNB3, PI4KAP2, ZNF33B, RFTN2, TRIM54, OVGP1, MIR3658, ZBTB18, DNAJC22, LSM4, VPS25, MACROH2A1, ZDHHC18, CEP85, COG2, NT5C3A,
ADCY7, DMTN, R3HDM2, HOXC6, LOC643072, AP1B1, STMP1, G6PD, COPZ1, TTC23L, RPS6KC1, GLIS2, MSMO1, FSD1L, MARCKSL1, ZNF195, LOC646719, ELAPOR1, SOCS7, TDP2, PGAM5, ZSWIM5, DCLRE1A, MAGEF1, MAPRE2,
SPTSSA, PLEKHG5, SNORA5B, RGP1, SUMO1, IPMK, IFT70A, DIP2C, SMYD3, ERO1B, CD302, LOC100507424, CENPS, RUNDC3A, GSEC, SV2A, PLPP5, PTS, KLHL41, MAFG-AS1, GLA, CDK5RAP2, ZDHHC11, TCN2, CORT,
RASA4B, AOC3, GAA, C17orf58, ENAH, GNB1, BLOC1S4, PEX6, PSMD3, ATP6V0A1, ZNF124, LYG2, DGCR6, HMGCS1, MANEAL, FAM177A1, SMIM30, EXOC3L1, SPAG16, GEMIN8P4, SP140L, STPG1, LOC100379224, MARCHF7, EYS,
MMUT, OGDH, GIPR, CAMKK1, RIOK1, ABCA3, GATD1, SMAD9, GOT1, ZNF611, CDKN2D, TFEB, METTL21A, DSTNP2, LOC390806, ASB16, TTC3, FANCD2, ELOVL5, KDM6B, MTRNR2L8, SKAP2, PTBP2, GUSBP2, FRY,
KMT5C, CFAP53, FASTKD1, RBM20, SUPT3H, TYW5, ATP6V0E2, HSPD1, TLE5, ADH5, ARMH4, CCDC159, TMUB1, ZNF441, FAM24B-CUZD1, CBX1, BGLAP, CNOT9, ARHGEF39, MIR3605, RASA4, SPATS2, DUS1L, COA3, SLC67A1,
MPHOSPH9, PGAP1, ACADS, ASL, HSPA2, LINC01431, JAGN1, CASP6, MPP7, MATCAP1, MBD6, TNFRSF25, PTGES3, PIP4K2A, CHRNB2, ERMAP, HNF1A, OSBPL9, ONECUT2, SLC9A3-OT1, GGH, DNHD1, ERV3-1, VCP, DYNC1LI1,
RAD23A, LINC01011, CIMAP2, STON2, UBE2E3, ZKSCAN3, SAAL1, ZEB1-AS1, POU6F1, TRIM46, GORASP1, CPEB3, MTRNR2L1, AOC2, DHCR24, PHC2, SDHAP3, TERT, IL17RE, NME9, LOC399815, GLO1, EIF4G2, LOC441242, MIR3198-2,
CCDC150, EPOR, TSPAN13, EXOC3-AS1, SGK2, E2F3, CCDC154, IPO8, NASP, ECT2, NDUFA5, SCRIB, TBC1D3, ROBO1, PIP4K2C, CD27-AS1, ETFBKMT, LOC100132287, SUMO1P3, SUGT1P3, TMEM106C, CHAC2, MIF4GD, NOS3, MAPT,
CEP20, MAIP1, CCDC24, COPS7B, PLAA, NAMPT, LOC100335030, PDCL3P4, IDI2-AS1, CHRM4, RGL3, NIPSNAP2, SMARCC2, LSM3, DOCK6, SCAMP5, NUP42, FKBP1B, RPGRIP1L, KIAA0319, KTI12, HDAC1, CMBL, DISP1, USP18,
EIF2B5, FANCD2OS, DDX51, SEC22A, ANKEF1, LOC100506286, APOBEC2, STK38L, SNRPB, TAF8, METAP1D, DNAJC12, CENPBD1P, KIAA1586, ACACA, SGO1, ANKRD19P, PLCB1, LOC100049716, ASB16-AS1, ZNF148, SPA17, P2RX6, UBE2R2, FAM167A,
NQO1, MARCHF9, PRDM15, ABCA17P, MIR548D1, MKKS, NAPB, CMC2, ATXN7L3B, CAMK2D, THAP7-AS1, MIR548AA1, KCNMB3, ADCY10P1, ADGRB2, DCTN2, HSD17B7, EIF4EBP1, RCOR3, RANBP2, MIR3064, COX6A1, GULP1, PTGR1, NRSN2-AS1,
KANSL1L, TRPM2, PIMREG, LOC401320, GCH1, GNRH2, BCAS3, OTUD6B-AS1, PKLR, CHD7, C20orf144, PHRF1, TMEM169, DLG2, PDHX, TMEM65, GUSBP1, SNX4, MAPK8IP2, TRAPPC9, VPS37C, SLC5A4, ANKRD23, PSD, UBR2,
UNC5CL, WASHC1, PSMA2, TMEM116, SLC25A25-AS1, SPIRE2, BMP6, MFSD11, MRFAP1L1, CD27, ZNF576, B4GALNT1, USP5, BAG2, SLC39A5, SPAG8, FAM117B, RADX, CATSPER2, ZNF812P, KLHL2, COMMD9, DOP1B, HPF1, NSUN6,
MAP3K14-AS1, ZC3H15, DNAI7, MIR4667, EIF4E3, PAXBP1-AS1, GPD2, CARMIL3, MVK, PIK3R3, API5, LOC100505620, TMOD2, BRF2, MIR1279, LOC100652894, AFG3L1P, MYEF2, LOC100133331, RASD1, CLPTM1L, TMEM253, WNT9A, IRF2BP1, SYBU,
STK39, FKBP7, CYP2D6, MRNIP, ACTR10, SNX11, TMEM121B, ARF1, TBC1D19, LOC646903, FAM120A2P, CCDC126, SRD5A1, SLC25A11, PLB1, TMEM170B, DDT, WDR12, MT-ATP8, CLSTN3, MUC6, TSLIG1, RUFY3, CHCHD5, NDUFS6,
FBXO3, THAP7, ABHD12, GRIN1, UCK2, CBX2, POLR1C, NPPA, FAM13A-AS1, IDI1, BRIX1, CSTPP1, NUDT14, CCDC175, RAP2A, PPFIBP1, DISP2, RPL17-C18orf32, FAM131B, PRDX2, LINC01521, FAM168B, TRUB1, THUMPD3, NPLOC4,
MIR761, GPR153, CDK18, ACOT13, LINC00467, NRCAM, SNORD80, SNORA62, LOC100506083, KLC2, CBX5, CADPS2, DDHD2, CUL7, SMIM22, ZNF789, ARFIP1, RAB26, LUZP6, ORC2, MTPN, SYP, ABI2, DDX5, KATNBL1P6,
TBK1, BSDC1, DYNLT2B, MRPS30, ZDHHC21, TRERF1, GTF2IRD1P1, EIF2B1, FAM86HP, MED16, MTRNR2L2, MDK, CDC25B, SLC48A1, UQCRH, HCG27, CRTC1, ARPC4-TTLL3, UBE2N, FKBP3, APTX, GRIP1, TARS1, LOC440434, ID2,
BSN, CYCS, CIB2, SPICE1, GNAZ, MYADML2, MT-TL2, FAM167B, C5orf34, ZNF223, YAE1, PRKCZ, DNASE1L2, RPTOR, SQLE, CS, ZNF318, CFAP61, CFAP210, DECR1, ZNF467, GKAP1, TOM1L1, RAD51C, SAXO4,
CUEDC1, SLC24A5, NSD2, SLC30A5, BICDL1, TPGS1, RNF11, SLC26A10P, EIF4E2, DNAH7, RBBP4, DENND4C, SH3TC1, TMEM106B, HID1, SH3BP4, UBC, DVL3, SLC25A4, MYL6B, IFT70B, SLC38A10, KIAA0930, SNHG33, CAMK2N2,
NME1, ANKRD13B, LRRC24, NDUFB2, SYNRG, RPS19BP1, RICTOR, GABARAPL2, FAM20B, HMGN5, SLC25A10, AMY2B, AGBL3, SNORA41, UCHL5, NKTR, CCT5, TRIM36, BMP8A, NR1D2, CEP126, RAB6B, ZNF322, TIGD4, LOC286367,
GMDS-DT, SMARCE1, GRK4, SLC20A2, PRR4, RABGEF1, TXN, CD99, REM2, LINC01816, ZNF235, KGD4, STAC3, COX11, ACO2, THUMPD3-AS1, DBR1, SNORD97, CCNP, ZBTB41, KCTD13, CORO7-PAM16, CRHR1, ANO10, MIR600,
LOC220729, DDTL, GUSBP4, CARMIL1, HAUS8, SYNC, TADA2B, MIR570, AURKAP1, MAP4K2, TSPAN7, H2BC12, LOC728024, LIN7C, GPR75, PPIEL, GORASP2, SPTB, HDAC4, PRADC1, LRRC45, SMCO4, ACVR1C, SNORD62B, LINC01004,
SBK1, HSBP1, TECPR1, FASTKD3, SERPINB1, ZKSCAN1, LYRM4, HOOK3, ARL6, BANP, VDAC2, ABHD5, PMCH, MIR5047, OAZ1, MUC1, ITGAE, ZNF224, TTC21B, ABCC5, TMEM94, ETFB, TRIM72, MSI2, CCND3,
LSS, SLC2A13, CNPY2, SPSB2, CYREN, TMEM184A, KEAP1, LOC642846, PJVK, LINC01089, CLGN, GTPBP2, EMC3, RUNDC1, CIRBP-AS1, LRRCC1, COX8A, KLRA1P, NINL, CERS6, NCKAP1, GHITM, HPX, DDX12P, NPDC1,
TOPBP1, WNK2, RTN4RL2, NBDY, NT5C, STMN3, TTLL7, CEP131, SLC45A4, GOLGA3, TBC1D16, LSM8, HLTF, MTCL3, COMTD1, TMEM8B, CBR3-AS1, FAM222A, MLF2, BIRC5, C9orf72, ME1, BSCL2, NSL1, LOC100507033,
PODXL2, LOC730098, ASH2L, STX3, MISFA, DLEU2, NDRG1, PRPF40B, ZNF117, RPE, HECW2, LOC100287497, FTH1, HES6, ASAH2B, SNX29, TMEM161B-DT, CDHR2, SEPSECS, AARSD1, SPC24, LHX4-AS1, UQCRB, TSKU, MICU2,
ANO9, NSUN3, GFI1, GMNN, VMO1

Low expression (285):
SLC36A1, CLTA, MVB12A, LOC100507419, CHSY1, GNAS, TBL2, ALDH1B1, GID4, SLC27A1, PMS2P2, RARA, AIP, CYTH3, ZNF684, ANKRD27, MIR4709, PCOLCE, SNX8, GM2A, PDK2, LIN37, CMTR2, PITPNM1, MEX3D,
NPC2, GPATCH1, B3GLCT, PPT1, ZNF624, AGTRAP, SCAPER, SLC41A1, ADARB1, MOSPD3, FLT3LG, RGS19, FOXO3, FAM86C2P, MMP25, ZCWPW1, PER3, ALKBH2, RILPL2, GJD3, LOC100507373, BCL2L12, DNAJB1, PKIG, KCTD11,
APOLD1, HAGHL, ENDOD1, GYS1, BAZ1B, MPST, NOSIP, COLGALT1, EIF4H, RNMT, PDCD5, NMT2, HERC2P2, TST, FHL3, PARP3, PHF3, FRYL, RPS11, TMEM109, IFFO2, PIEZO1, ACTR8, SLC2A4, TRIP10,
LOC100506469, PARD6G, ZNF783, PRRT1, ZNF554, CCDC15, TOR1B, MICA, JRKL, TASOR, RALBP1, USP47, FJX1, RPL18, RAD9B, NEIL2, ZNF473, CCDC69, SLCO4A1, ERF, MIMS1, INSIG2, AKAP10, RHOA, MAML2,
TPM4, RPL13A, TOB2, SLC12A2, PGM2, ZDHHC8, TRIM44, LRFN3, C9orf43, TEAD4, KLF2, RAB29, ZNFX1, LY6E, CCNE1, MAP4, SYNE3, BRF1, NR1H2, ERBB2, ANGPTL6, ATXN7, LOC100132272, CLMB, DTX2,
LOC100653247, DOK4, ACAP1, EFEMP2, AK8, IFNGR1, QARS, ZNF566, SHFL, POM121C, TNXB, HYAL3, ACSF2, PIGM, GLIDR, POLR1E, ADGRL1, ZNF565, VAPA, LOC100289580, CERCAM, SPIN2A, ANKRD12, DGLUCY, TRIM14,
FIP1L1, DLX4, SLC37A2, FAM86EP, RRAS, EPHB4, ERCC1, RARG, LOC728752, LRFN1, NAGPA, DUSP22, ZBTB8A, SPACA9, U2AF1L4, EFNA4, TGFB1, PLOD1, SKI, USF2, CNN2, EIF2AK4, SOX7, SAE1, IER2,
ZNF555, PRDX5, SPIN2B, COX7A1, HDDC2, SLC10A3, ASIC1, AMOTL1, SIX5, ZBTB32, SPON2, FLII, INPP5A, SYNGAP1, CLK4, CDIN1, RUVBL2, SAT2, TPD52L2, GRHPR, F8, NATD1, FYCO1, PDPR, PBX4,
PGM3, FXYD5, TM9SF4, FAM86FP, STING1, SACM1L, ITCH, H2AC11, NUDT8, ETFA, DYRK4, MAP3K7, FGFRL1, ST6GALNAC6, HAPLN3, KLHL18, ZFP14, SEC14L1P1, SENP6, TMF1, OSBPL1A, TMEM147, MICB, ZNF436, ZNF354B,
APTR, ETV2, USP27X, KDM4D, PLXDC1, QPCTL, SSR4P1, EEF1A1, PIERCE1, FLJ44635, NANS, SLC12A2-DT, THG1L, TMEM165, MYL12A, FLCN, FGF18, PRKX, URI1, DCP1B, ADGRE5, STYXL1, FCHO1, MIEF2, POLR1G,
ZNF362, SLC12A4, SLMAP, MAPKAPK3, TMPRSS6, IFT22, PSENEN, IRF3, PACS1, PEAK1, INSR, MTM1, ATL3, MLEC, APEH, SLAIN2, PURA, PORCN, ZSCAN5A, JDP2, TEAD2, POLR2I, RPL29, EOGT, APOBEC3C,
CCDC102A, WNT10B, USP46, ZNF75D, TWSG1, RIN1, TMEM35B, NTAN1, CAPNS1, TNFAIP8
